Transcription factor: RXRA (retinoid X receptor alpha)
Species: Homo sapiens
Database: ChEA3 tissue library, breast
Content: genes co-expressed with the factor in samples of this tissue

Co-expressed genes (300):
ABCA2, ZNF512B, PIEZO1, ADRA2C, BCAS3, ZNF687, ZER1, CACNG4, MAZ, TBX2, PACS2, FBP1, PRRC2B, PRPF6, PPP1R37, ULK1, RARG, PPP1R26, NPEPL1, SEMA4C, SH3GLB2, UCK1, SMARCD2, CHMP1A, CDC42BPB,
CNNM3, VAV2, EEIG1, OSR2, AKT1, LLGL2, PI4KB, UPK3B, BRF1, SPATA2L, PCNX3, TAOK2, PIAS3, ZNF768, ZNF646, TBC1D9B, CENPB, NHSL3, KRT18, ZBTB42, UPK2, PACS1, RAB15, DYNLL2, FAM234A,
PTPA, CERS2, CXXC5, SLC35C1, KRT8, METRNL, RNF31, NRCAM, DYNC2I2, CYB561, PFKL, TEF, UNC45A, MYH14, POMT1, ANAPC2, ATP9A, RAI1, RABL6, VPS51, TOM1L2, EEF1A2, ADAMTS19, GMEB2, IRS1,
GPER1, ZNRF1, PPP4C, BCL9L, PWWP2B, DOCK6, PLXND1, SPRYD3, PRRT3, SULF2, CIZ1, THEM6, MAP3K11, REG4, ZC3H4, TBC1D10B, RNF224, ZNF467, NECAB1, ZDHHC12, RP11-719K4.3, ZNF316, FBXW5, SPTSSB, DSCAM,
TM7SF2, PPP1R13B, CLDN9, IQCE, TMEM250, HCN2, SLC25A1, CDC50B, MPND, CBFA2T3, SDK1, FAM120AOS, KRT80, ALAD, MAPK8IP1, TSPAN15, NUDT18, PSKH1, FOXA1, CTDSP1, MISP, CUX1, GATA3, NELFB, ESRP2,
NUMA1, PRMT6, AGPAT2, CDIPT, HEATR6, SSH3, LRP3, FBXL19, NADK, SPATA2, EHMT1, MTA1, DCAF7, ISOC1, KIF26A, RAPGEF1, GFRA1, ARHGEF16, ZNF282, ADCY1, DNPEP, DOLPP1, ADCY5, LSM14B, TNRC18,
MXD4, SLC9A2, TSEN54, CYSRT1, IRF2BP1, INPPL1, NR2F2, INTS1, JUP, POR, APPBP2, TRIM37, GNB2, GSE1, MED22, SLC9A1, UBN1, GET4, AMDHD2, TCF25, SLC2A4RG, EEF2, PSMD6, ARFGAP2, CRIP2,
CA4, CEBPA, EDC4, EPHA7, ALDOA, NELFCD, EXOC3, LRP10, CCDC85C, ZNF213, AJM1, CEP170B, WDR5, DRC4, TCEA2, PAK4, ANGEL1, NCOA3, RNF40, USP32, EIF3C, CGN, EPHB4, GTF3C1, PLPPR2,
DHX38, UGDH, YPEL3, APH1A, CASKIN2, TARBP2, SLC29A3, LPCAT1, FNDC10, CYB561D1, OBSL1, ANXA9, NPDC1, CELSR2, EMP2, MAN1B1, ABHD16B, MTSS2, MAP3K3, KLHL36, TRAFD1, PKD1P1, MSX2, CAPN9, CACFD1,
RBBP8NL, PPM1D, SOX2, KHNYN, CNNM4, MBTPS1, OGFR, PCDHA11, RHBDF1, RPS6KB1, SETDB1, HDHD3, CDH1, PIK3R2, SULT2B1, RTN4RL1, ADRM1, BOK, MKS1, USP20, GAA, LGALS3, FTSJ3, ZNF48, LSS,
ZNF629, PHF2, CUL7, GNA14, SCRN2, CAMSAP3, N4BP3, DIDO1, CDC42BPG, GLIS2, MCRS1, STX16, SPOUT1, P2RY2, CTBP1, ZBTB22, RNF223, ZBTB7B, RP11-40A7.2, LDHD, RAB11FIP3, MEIS3P1, SLC7A2, NMD3, STRN4,
HMGCLL1, CLIC3, ZSWIM5, ADGRL1, MAML1, TMEM64, G6PD, FKBP8, RAB40C, ZNF837, MMP17, ANKRD35, ZBTB46, SYTL5, AGRN, ZNF219, SGSM2, AMIGO1, GRB2, ZNF865, ARMC5, WFS1, PLCG1, SNAPC4, B3GALNT1
